# TG(18:2(9Z,12Z)/o-18:0/18:2(9Z,12Z))

Organism: Homo sapiens
Source: Harmonizome dataset HMDB Metabolites of Enzymes
Set type: metabolite
Association: protein-metabolite associations by manual literature curation
Measurement: association by literature curation

Genes (34):
- APOA1 (apolipoprotein A1)
- APOA4 (apolipoprotein A4)
- APOA5 (apolipoprotein A5)
- APOB (apolipoprotein B)
- APOC3 (apolipoprotein C3)
- APOE (apolipoprotein E)
- CD36 (CD36 molecule (CD36 blood group))
- CEL (carboxyl ester lipase)
- CES1 (carboxylesterase 1)
- CETP (cholesteryl ester transfer protein)
- CPT1A (carnitine palmitoyltransferase 1A)
- CPT1B (carnitine palmitoyltransferase 1B)
- CPT2 (carnitine palmitoyltransferase 2)
- DGAT1 (diacylglycerol O-acyltransferase 1)
- DGAT2 (diacylglycerol O-acyltransferase 2)
- LIPA (lipase A, lysosomal acid type)
- LIPC (lipase C, hepatic type)
- LIPE (lipase E, hormone sensitive type)
- LIPF (lipase F, gastric type)
- LIPG (lipase G, endothelial type)
- LPL (lipoprotein lipase)
- MGLL (monoglyceride lipase)
- MOGAT1 (monoacylglycerol O-acyltransferase 1)
- MOGAT2 (monoacylglycerol O-acyltransferase 2)
- MOGAT3 (monoacylglycerol O-acyltransferase 3)
- MTTP (microsomal triglyceride transfer protein)
- P4HB (prolyl 4-hydroxylase subunit beta)
- PLB1 (phospholipase B1)
- PNLIP (pancreatic lipase)
- PNLIPRP1 (pancreatic lipase related protein 1)
- PNLIPRP2 (pancreatic lipase related protein 2 (gene/pseudogene))
- PNPLA3 (patatin like domain 3, 1-acylglycerol-3-phosphate O-acyltransferase)
- PNPLA4 (patatin like domain 4, phospholipase and triacylglycerol lipase)
- SLC27A1 (solute carrier family 27 member 1)

Link: http://www.hmdb.ca/metabolites/HMDB52831
